# MYT1 (myelin transcription factor 1)

Organism: Homo sapiens
Source: ChEA3 tissue library, pancreas
Content: genes co-expressed with the factor in samples of this tissue

Co-expressed genes (300):
GRIA2, KIF5C, EPB41L3, TMEM196, CACNA2D2, ELAPOR1, SYT7, FAR2P2, PAX6, HS6ST3, SCG3, SLC4A8, ANKH, NFASC, PCSK2, MAPK10, GNAO1, NOL4, PTPRN2, RTN1, UNC79, FMN2, SLC25A53, ENPP2, CERKL,
RASGRF1, STXBP1, ST8SIA3, UBE2QL1, AP3B2, TMOD2, RCAN2, MEIS2, CRMP1, SLC4A10, NRCAM, PDE8B, SLC8A2, KCNMB2, ADCY1, PGR, KCNMA1, RCAN3, RAB3C, PLCXD3, SNAP91, VPS37A, NRXN1, UNC13A, RUNDC3A,
TMEM178B, MAP3K15, DOCK3, GDAP1, RGS17, SNX29, GALNT8, PARM1, MAFB, SH3GL2, IQSEC3, C14orf132, HMGCLL1, EPM2AIP1, MAP6, ACVR1C, CACNA1D, STMN2, SNAP25, SYN1, SLC7A8, LONRF2, CDS2, TMEM63C, DIRAS2,
MTUS2, TCEAL2, TUSC3, MTMR7, ERO1B, UCN3, SVOP, CHST9, APH1B, PLAGL1, CSRNP3, HTR1F, DACH1, ABCA5, CD200, ICA1L, PAK3, TMEM179, FRRS1L, SESN1, ARFGEF3, TTC8, SCG2, TSHZ1, STXBP5L,
KLHL42, CELF3, BSN, ZCCHC18, CNTN4, GPRASP1, PDE3B, LINGO2, KCNK16, HCFC2, SDC2, CPNE4, RTL5, ARMCX4, PTPRN, GNG4, SGSM1, NEUROD1, SLIT1, FGF12, GPRASP3, TPD52, MYO3A, LRRC4, CPLX2,
INA, RAP1GAP2, ABCC8, PNMA2, SLC16A9, SEPTIN3, MYEF2, NAP1L5, BEX1, CALM1, ELAVL4, MPP2, GGA2, SYP, KIF5A, BACE1, VWDE, KIF3A, TMX4, QPCT, PPM1L, ISL1, ARHGEF9, ATP6V0A1, ADGRG2,
SGCE, SYT11, CHRNB2, B3GALT2, TSPAN7, VWA5A, MICU3, HEPACAM2, JAKMIP2, TMED8, RAB9B, SCGN, NEURL1, SCG5, SSTR3, DLG2, SLC16A12, NLGN1, GPR148, ETFDH, GAD2, PDE4DIP, GABRB3, TMCC3, RNF180,
PAFAH1B1, AMACR, SDK1, GRIA3, CHN1, CNTN1, SLC6A4, DIP2C, SLC29A4, ST18, TRIM9, APLP1, TERF2IP, SYBU, MOB1B, CDK5R2, SLC7A2, SLC30A8, UBL3, TUNAR, GRM4, XKR7, ESRRG, SSTR1, TSPYL5,
HOOK1, KIAA0319, DZIP3, MARCHF6, GCH1, SYT13, ATP6V1B2, SIK2, OTOGL, YIPF6, ABAT, RAB3B, HAO1, SEZ6, LDLRAP1, CAMK2B, ATP9A, SEMA5A, VSTM2A, GNG2, BTBD3, FAR2P3, RALGPS1, BEX2, KCNJ11,
RP11-407N17.3, RGS9, MAN1A1, PEG3, NCAM1, GLP1R, NKX2-2, GNAI1, ADGRG5, CERK, TMEM59, SEC11C, MXRA7, GALNT13, LHFPL4, VWA7, KCNH2, RASA4, RADX, SMARCA2, G6PC2, ENAM, SYT4, AC026369.1, TRIQK,
GSTA4, PJA2, SCN3B, LRP11, SCRT2, TRPM3, KIAA0408, CREB3L2, TMEM132B, EDARADD, NAP1L2, KCNC1, TCEAL3, MAP7D2, CYP4V2, SLC23A2, IDS, PCDHGA2, MAN1C1, PNMA8A, WSCD2, CACNA1B, PAPSS2, SGCB, SULT4A1,
HADH, PREPL, INSM1, SPTB, MGAT4A, FAM174B, ERLEC1, ARNT2, CADPS, CERS6, MAGEH1, CPE, PBX3, FAP, RP3-403A15.5, RGS7, GPRASP2, SLC12A5, UBR3, CTA-246H3.8, FOXP2, KLHL3, ZHX3, NAP1L3, PAM
